# resistance to chemicals: increased (propan-2-ol)

Organism: Saccharomyces cerevisiae S288C
Source: Saccharomyces Genome Database phenotype annotations

Genes whose perturbation gives this phenotype (3):
- GAL11 (Gal11p): reduction of function, classical genetics PMID:33356165
- WAR1 (War1p): reduction of function, classical genetics PMID:33356165
- YAP3 (Yap3p): reduction of function, classical genetics PMID:33356165

Parent terms: is a resistance to chemicals: increased
